# lytic vacuole membrane

Organism: Schizosaccharomyces pombe
Source: Gene Ontology annotations
Aspect: cellular component
Evidence codes: IEA electronic annotation

The lipid bilayer surrounding a lytic vacuole and separating its contents from the cytoplasm of the cell.

Genes annotated directly (1):
- stm1 (G-protein-coupled receptor Stm1): located in, IEA

Further genes annotated to more specific terms (113):
hse1, vma1, aut12, SPOM_SPBC409.18, pmc1, mug86, vps11, mnr2, sft2, atg11, vma4, pfa3, fnx2, SPOM_SPAC23C11.06C, SPOM_SPAC15A10.06, SPOM_SPCC320.05, btn1, fnp1, SPOM_SPAC14C4.04, vba2, hmt1, lam3, avt5, iml1, SPOM_SPBC405.03C,
pep12, mip1, gtr2, SPOM_SPBC25B2.03, atg1802, ptr2, vma11, lam2, fab1, SPOM_SPCC126.08C, abc2, vps38, sea3, wat1, vma16, vsl1, ptc4, zhf1, vac7, SPOM_SPAC2G11.09, emp70, atg14, ypt71, vsb1, vma9,
atg1801, ypt7, SPOM_SPCC4B3.13, vac14, lcf2, vtc2, alg6, vac8, vtc4, bet1, lam4, SPOM_SPCC550.08, SPOM_SPBC409.08, lam1, psd3, vam6, gtr1, erm2, fig4, vps16, cki2, vma6, hfl1, bxi1, tre1,
atg22, ams1, pfa5, nrf1, vps68, avt3, zip2, atg8, sut1, vps60, abc3, vma7, pga3, lsb6, atg9, str2, ade3, SPOM_SPAC14C4.07, vma13, vcx1, SPOM_SPBC713.07C, dpp1, vma3, bhd1, vma8,
vph1, atg1, ctr6, pcl1, akr1, itr1, pho8, fnx1, reg1, fsc1, sst4, big1, vps55

Identifier: GO:0098852
Parent terms: is a vacuolar membrane; part of lytic vacuole
Child terms with annotated genes: fungal-type vacuole membrane (114)
